Compound: PD233884
Species: Homo sapiens
Database: Probes & Drugs

Targets (12):
- NPC1 (NPC intracellular cholesterol transporter 1): biochemical pActivity 5.9
- GAA (alpha glucosidase): biochemical pActivity 4.7
- NFKB2 (nuclear factor kappa B subunit 2): biochemical pActivity 6.0
- MAPT (microtubule associated protein tau): biochemical pActivity 5.85
- KMT2A (lysine methyltransferase 2A): biochemical pActivity 4.9
- RORC (RAR related orphan receptor C): biochemical pActivity 4.97
- SMN1 (survival of motor neuron 1, telomeric): biochemical pActivity 5.8
- PHKA2 (phosphorylase kinase regulatory subunit alpha 2): biochemical pActivity 4.5
- MEN1 (menin 1): biochemical pActivity 4.9
- RELA (RELA proto-oncogene, NF-kB subunit): biochemical pActivity 6.0
- NFKB1 (nuclear factor kappa B subunit 1): biochemical pActivity 6.0
- RAB9A (RAB9A, member RAS oncogene family): biochemical pActivity 6.3
